microRNA set: AGL
Species: Homo sapiens
Database: miEAA, NPInter mature

microRNAs (47):
- hsa-miR-1246
- hsa-miR-1272
- hsa-miR-129-2-3p
- hsa-miR-130a-3p
- hsa-miR-130b-3p
- hsa-miR-15a-3p
- hsa-miR-15b-3p
- hsa-miR-16-1-3p
- hsa-miR-16-2-3p
- hsa-miR-1914-3p
- hsa-miR-195-3p
- hsa-miR-19b-1-5p
- hsa-miR-221-3p
- hsa-miR-2278
- hsa-miR-299-3p
- hsa-miR-300
- hsa-miR-301a-3p
- hsa-miR-301b-3p
- hsa-miR-3185
- hsa-miR-3200-3p
- hsa-miR-337-3p
- hsa-miR-3666
- hsa-miR-369-3p
- hsa-miR-374a-3p
- hsa-miR-374b-3p
- hsa-miR-376c-3p
- hsa-miR-381-3p
- hsa-miR-382-5p
- hsa-miR-4295
- hsa-miR-448
- hsa-miR-454-3p
- hsa-miR-455-3p
- hsa-miR-488-3p
- hsa-miR-489-3p
- hsa-miR-498-5p
- hsa-miR-548a-5p
- hsa-miR-548b-3p
- hsa-miR-548c-3p
- hsa-miR-548d-3p
- hsa-miR-548h-5p
- hsa-miR-548i
- hsa-miR-548j-5p
- hsa-miR-548w
- hsa-miR-559
- hsa-miR-655-3p
- hsa-miR-656-3p
- hsa-miR-769-3p
